GO term: negative regulation of protein tyrosine kinase activity
Species: Mus musculus
Database: Gene Ontology annotations
Description: Any process that decreases the rate, frequency, or extent of protein tyrosine kinase activity.
Identifier: GO:0061099
Parent terms: is a negative regulation of protein kinase activity; is a negative regulation of peptidyl-tyrosine phosphorylation; is a regulation of protein tyrosine kinase activity
Child terms with annotated genes: negative regulation of epidermal growth factor-activated receptor activity (9)
Aspect: biological process
Evidence codes: IMP mutant phenotype; ISO sequence orthology; ISS sequence or structural similarity

Genes annotated directly (4):
- Ggnbp2 (gametogenetin binding protein 2): acts upstream of or within, IMP (has input PR:000049780; has output PR:000037501) PMID:26764350
- Hnf4a (hepatic nuclear factor 4, alpha): involved in, ISO
- Ptk6 (PTK6 protein tyrosine kinase 6): involved in, ISO
- Srcin1 (SRC kinase signaling inhibitor 1): involved in, ISS; ISO

Further genes annotated to more specific terms (9):
- Chmp6 (charged multivesicular body protein 6)
- Errfi1 (ERBB receptor feedback inhibitor 1)
- Gprc5a (G protein-coupled receptor, family C, group 5, member A)
- Socs4 (suppressor of cytokine signaling 4)
- Socs5 (suppressor of cytokine signaling 5)
- Tsg101 (tumor susceptibility gene 101)
- Vps25 (vacuolar protein sorting 25)
- Zfyve28 (zinc finger, FYVE domain containing 28)
- Zgpat (zinc finger, CCCH-type with G patch domain)
